Gene list: SUMO binding
Species: Homo sapiens
Database: Harmonizome dataset GO Molecular Function Annotations 2025
Description: Interacting selectively and non-covalently with the small ubiquitin-like protein SUMO. (Gene Ontology, GO_0032183)
Link: http://amigo.geneontology.org/amigo/term/GO:0032183
Set type: molecular function
Association: gene-molecular function associations from curated gene annotations
Measurement: association by literature curation

Genes (15):
GCNA, RNF4, USPL1, SERBP1, PELP1, CBX4, HABP4, PML, USP25, UBA2, CASP8AP2, RNF111, SIMC1, TDG, HERC2
